# PLAA

Organism: Homo sapiens
Source: Harmonizome dataset Pathway Commons Protein-Protein Interactions
Set type: interacting protein
Association: protein-protein associations from low-throughput or high-throughput protein-protein interaction data
Measurement: association by data aggregation

phospholipase A2-activating protein.  (NCBI Entrez Gene Database, 9373)

Genes (542):
AARS1, ABCD1, ACIN1, ACLY, ACOT8, ACTB, ACTG1, ACTG2, ACTN1, ACTN2, ACTN3, ACTN4, ADK, AFG3L2, AGPAT5, AHCY, AHNAK, AIMP1, ALAD, ALDH18A1, ALDH1L2, ALDH2, ANP32B, ANXA11, ANXA2,
AP1B1, AP2B1, AP3B1, AP3D1, AP3S1, APEH, APEX1, ARF1, ARHGAP4, ARHGDIB, ARHGEF2, ARHGEF7, ARL2, ASPSCR1, ATAD1, ATAD3A, ATAD3C, ATG7, ATL3, ATP1A1, ATP1A2, ATP1A3, ATP1A4, ATP2A1, ATP2A2,
ATP2A3, ATP2B1, ATP2B2, ATP2B3, ATP2B4, ATP4A, ATP5F1B, ATP6V1A, ATP6V1B2, ATP6V1C1, ATP6V1E1, ATP6V1H, ATXN10, AXIN1, BABAM2, BAG6, BCL11B, BDH1, BEND3, BUB3, BZW2, C11ORF48, CAMK2D, CAND1, CAND2,
CANX, CAP1, CAPN2, CAPZA1, CAPZA2, CARD9, CARS1, CASP10, CAT, CAV1, CCT2, CCT3, CCT5, CCT6A, CCT7, CCT8, CD46, CD9, CDC37, CEP57, CFL1, CHAMP1, CHI3L1, CHMP2A, CIAO1,
CIAO2B, CKAP4, CKMT1A, CLGN, CLTC, CNOT10, CNOT11, CNOT3, COLGALT1, COMMD5, COPA, COPB1, COPB2, COPE, COPG1, COPG2, COPZ1, CORO7, CPSF1, CPSF6, CPT1A, CSDE1, CSE1L, CSK, CSTF3,
CTPS1, CTPS2, CUL4A, CUL4B, CWC22, CYFIP1, CYFIP2, CYRIA, CYRIB, DARS1, DCTN2, DDB1, DDOST, DDX19A, DDX41, DHCR24, DHCR7, DHX15, DHX9, DLST, DNAJA1, DNAJA2, DNAJC9, DNM1, DNM1L,
DNM2, DNM3, DOCK8, DPYSL2, DSP, DYNC1H1, DYNC1I2, DYNC1LI2, ECPAS, EEF1D, EEF1G, EEF2, EFTUD2, EGFR, EHD1, EHD4, EIF3B, EIF3D, EIF3F, EIF3H, EIF4A1, EIF4A2, EIF4G1, EIF4G3, ELMO2,
ENO1, EPB41L2, ERGIC3, ERLIN1, ERLIN2, ESYT1, ESYT2, ETV6, EXOC5, EZR, FAF1, FAF2, FAR1, FASN, FCSK, FDFT1, FKBP8, FLNA, FLNB, FLNC, FNTA, GALK1, GAPDH, GARS1, GART,
GATAD2B, GFPT1, GFPT2, GMPS, GNA12, GNA13, GNAI2, GNAI3, GNAL, GNAO1, GNAS, GNAT3, GPA33, GRK2, GRK3, GSK3B, HADHA, HADHB, HARS1, HAT1, HDAC6, HDDC2, HEATR1, HEATR3, HK1,
HNF4A, HNRNPD, HNRNPH1, HNRNPM, HNRNPR, HNRNPUL2, HSP90AA1, HSP90AA2P, HSP90AA4P, HSP90AB1, HSP90AB2P, HSP90AB4P, HSP90B1, HSPA9, HSPD1, IARS1, IDH1, IDH2, IFRD1, IKBIP, IKBKB, IKBKG, ILKAP, IMMT, IMPDH2,
INTS12, IPO4, IPO5, IPO7, IPO8, IPO9, IQCB1, IQGAP1, IQGAP2, IRF2BPL, ITGB2, KARS1, KCTD12, KDM1A, KHDRBS1, KHSRP, KIF5A, KIF5B, KIF5C, KIFC1, KLC1, KPNB1, KTN1, LANCL1, LARS1,
LASP1, LBR, LCP1, LDHA, LDHB, LGALS4, LMAN2, LPCAT1, LPCAT2, LRPPRC, LRRC8C, M6PR, MAPK1, MAPK3, MARS1, MCM2, MCM4, MCM6, MOGS, MSH2, MSN, MTA2, MTHFD1, MX1, MYH14,
MYH9, MYL6, MYL6B, MYO1E, MYO1F, NCAPG, NCKAP1L, NCSTN, NDUFS1, NEK9, NIBAN1, NOMO1, NONO, NPLOC4, NRDC, NSF, NSFL1C, NUCLEOLIN, NUP50, OGDH, OGDHL, OLA1, OPLAH, OTULINL, PABPC1,
PABPC3, PABPC4, PAICS, PARP6, PCBP1, PCBP2, PCNA, PDCD10, PDCD6IP, PDHA1, PDHB, PDIA3, PDIA4, PDIA6, PFKL, PFKP, PHGDH, PKM, PLA2G1B, PLCB3, PLEC, PLIN3, PLOD1, PLOD2, PLS1,
PLS3, PML, POLD1, POLR3D, PPA2, PPL, PPP1CA, PPP1CB, PPP1CC, PPP2CB, PPP2R1A, PPP2R2A, PPP5C, PPT1, PRKACA, PRKACB, PRKAG1, PRKCD, PRKDC, PRMT1, PRMT5, PRPF6, PRR4, PSMC3, PSMC4,
PSMC5, PSMC6, PSMD1, PSMD11, PSMD12, PSMD13, PSMD14, PSMD2, PSMD3, PSMD6, PSMD7, PTK2B, PUF60, PWP2, QARS, RAB11A, RAB15, RAB5B, RAB5C, RAB7A, RAC1, RAC2, RACK1, RAN, RANBP6,
RARS1, RBBP4, RCC2, RDX, RIGI, RNF168, RNF169, RNF2, RNF4, RNH1, RNPEP, RPLP0, RPS6KA1, RPS6KA2, RPS6KA3, RRM1, SART3, SCAMP3, SCCPDH, SCFD2, SCYL1, SDHA, SEC16A, SEC23B, SEC31A,
SEC63, SELENBP1, SEPTIN2, SEPTIN7, SEPTIN9, SERPINB8, SERPINH1, SET, SETD3, SF3A1, SFXN3, SH3BP1, SH3GL2, SIN3A, SKIC8, SLC1A5, SLC25A10, SLC25A12, SLC25A13, SLC25A24, SLC30A7, SLC3A2, SLC7A5, SMARCB1, SMARCC1,
SNX1, SNX2, SPTAN1, SPTBN1, SQOR, SRP14, SRP68, SRP72, SRPRA, SRRM2, SSRP1, STAT3, STIP1, STX3, STXBP2, SUCLA2, SUMO1, SUMO2, SUN2, SURF4, SYNCRIP, TARS1, TECR, TFRC, TIMM50,
TKFC, TLN1, TMPO, TNPO1, TNPO2, TPM3, TPP1, TRAP1, TRIM27, TRIM28, TRIP13, TSR1, TUBAL3, TUBB1, TUBB2A, TUBB3, TUBB4A, TUBB8, TUFM, TWF2, TYSND1, UBA1, UBA2, UBA7, UBC,
UBE2O, UBE3C, UBQLN1, UBQLN2, UBXN1, UBXN6, UBXN7, UFD1, UNC45A, UQCRC2, USO1, USP15, USP47, USP7, USP9X, VARS1, VCP, VCPIP1, VDAC2, VPS35, VSNL1, WASHC5, WDR77, WNK1, XPO1,
XPO4, XPO5, XPO7, XPOT, XRCC4, XRCC5, XRCC6, YWHAB, YWHAE, YWHAG, YWHAZ, ZBTB33, ZC3H11A, ZMPSTE24, ZMYM3, ZNHIT6, ZWILCH

Link: http://www.ncbi.nlm.nih.gov/gene/9373
